Gene list: VSX2
Species: Homo sapiens
Database: Enrichr library BioPlex 2017
Set type: proteins that physically interact with the named protein or belong to its complex
Resource: http://bioplex.hms.harvard.edu/

Genes (10):
- PARP2 (poly(ADP-ribose) polymerase 2)
- WDR20 (WD repeat domain 20)
- USP12 (ubiquitin specific peptidase 12)
- USP20 (ubiquitin specific peptidase 20)
- CHMP1A (charged multivesicular body protein 1A)
- CSNK2A2 (casein kinase 2 alpha 2)
- USP33 (ubiquitin specific peptidase 33)
- CSNK2A1 (casein kinase 2 alpha 1)
- AHCYL2 (adenosylhomocysteinase like 2)
- ZNF703 (zinc finger protein 703)
